Gene list: G02815KT
Species: Homo sapiens
Database: Enrichr library GlyGen Glycosylated Proteins 2022
Set type: proteins carrying a glycan
Resource: https://www.glygen.org/

Genes (34):
- CTSL (cathepsin L)
- ACE2 (angiotensin converting enzyme 2)
- CEACAM5 (CEA cell adhesion molecule 5)
- CD63 (CD63 molecule)
- AZGP1 (alpha-2-glycoprotein 1, zinc-binding)
- CEACAM6 (CEA cell adhesion molecule 6)
- ACE (angiotensin I converting enzyme)
- MAN2B1 (mannosidase alpha class 2B member 1)
- GUSB (glucuronidase beta)
- STAB1 (stabilin 1)
- GAA (alpha glucosidase)
- GOLGA4 (golgin A4)
- PSAP (prosaposin)
- IDS (iduronate 2-sulfatase)
- GNS (glucosamine (N-acetyl)-6-sulfatase)
- PLOD2 (procollagen-lysine,2-oxoglutarate 5-dioxygenase 2)
- GGH (gamma-glutamyl hydrolase)
- C4A (complement C4A (Chido/Rodgers blood group))
- FN1 (fibronectin 1)
- CPE (carboxypeptidase E)
- LAMC1 (laminin subunit gamma 1)
- CTSZ (cathepsin Z)
- LAMP1 (lysosome associated membrane protein 1)
- C3 (complement C3)
- FKBP10 (FKBP prolyl isomerase 10)
- CLIP1 (CAP-Gly domain containing linker protein 1)
- BTD (biotinidase)
- BST1 (bone marrow stromal cell antigen 1)
- CD38 (CD38 molecule)
- ACP2 (acid phosphatase 2, lysosomal)
- LGALS3BP (galectin 3 binding protein)
- SEMG2 (semenogelin 2)
- APOB (apolipoprotein B)
- ANPEP (alanyl aminopeptidase, membrane)
